Organism: Homo sapiens
Source: ChEA3 tissue library, all tissues
Content: genes co-expressed with the factor in samples of this tissue

Co-expressed genes (300):
ARHGAP45, ARHGEF1, NLRC5, FMNL1, ARHGAP30, CORO1A, PIK3CD, CYTH1, SUN2, TMC8, MYO1F, WAS, CCDC88B, RASGRP2, NBEAL2, ITGAL, GRK2, FGD3, WIPF1, IKZF1, PLCB2, RASAL3, HLA-B, ADGRE5, PSD4,
GMIP, GPSM3, CDC42SE1, VSIR, RIPOR2, ARHGAP4, HLA-E, SMAP2, TMC6, DOCK8, HCLS1, RASSF5, ARHGAP9, RNF166, SELPLG, ARRB2, ZAP70, ARHGAP27, LRCH4, SIPA1, ARAP1, CCDC88C, ADAM8, ADCY7, ABCA7,
ABTB1, NFAM1, IL16, ETS1, STAT6, LSP1, CSK, NLRP1, KLF13, BTN3A1, MOB3A, DENND1C, ICAM3, HLA-A, TBC1D10C, IL17RA, THEMIS2, PSTPIP1, KLF2, DPEP2, CYTH4, C11orf21, GRK6, JAK3, ZDHHC18,
HLA-C, ATG16L2, RGS14, EFHD2, ATP2A3, RIN3, CARD11, ARHGAP25, DOCK2, SH3BP1, TXNIP, R3HDM4, ACAP1, CFP, XPO6, LCP1, NLRC3, FGR, PTPRC, EVI2B, MYO1G, APBB1IP, CSF2RB, EVL, TAGAP,
PTPN6, NADK, CD3E, LRRC25, STAT5B, PARVG, FPR1, SLC12A9, TNFRSF10C, CXCR1, TGFB1, RAC2, NCF1B, ITGAX, DEF6, STK10, SSH2, CD247, CTB-133G6.1, ALOX5, APOBR, CD37, PTK2B, TCIRG1, TYK2,
INPP5D, SASH3, LILRB3, PIK3R5, PREX1, RASGRP4, FAM53B, LIMD2, MMP25, CEACAM3, IL10RA, UNC13D, CORO7, CARMIL2, HCK, GIMAP1-GIMAP5, LAPTM5, GVINP1, PACS1, NCKAP1L, CXCR2, TRANK1, RASA3, JAML, SPI1,
NCF1, SIRPB2, PPP1R18, FRAT1, VASP, GLT1D1, IRF1, LFNG, LILRA1, AOAH, P2RY13, PPM1M, GNAI2, LILRA2, TRAPPC14, FAM78A, NCF2, CD6, FAM157A, IL6R, SIRPB1, YPEL3, RUNX3, CD53, BTN3A3,
MLLT6, RPS6KA1, MAP3K3, MYO9B, TCF7, S1PR4, EHBP1L1, RASSF2, FYB1, RNF44, TREML2, RNF213, DENND4B, DOK3, TRAF3IP3, CYBC1, CTD-2207O23.3, GZMM, LYN, RBL2, SHKBP1, SELL, ADGRE3, TEP1, TNFRSF1B,
SEMA4D, P2RY8, FCN1, SLC12A6, PRKCH, COTL1, ELF4, TMEM71, RP11-206L10.2, LCP2, MPEG1, AC018755.18, KDM2A, HRH2, CCR3, SAP25, CSF3R, SORL1, PTAFR, CTDSP1, SIGLEC5, ANKRD13D, TNFRSF14, RARA, CCDC69,
ARHGEF18, TLR9, FPR2, CD7, PRKD2, ADGRG3, STK4, SECTM1, TAP1, CTSS, CD300LB, GIMAP8, NCF4, TFEB, NCF1C, DENND3, EML3, STXBP2, PRKCD, IL4R, AC013264.1, TLR8, NOD2, RCSD1, SH2D3C,
BIN2, MAP4K1, FKBP8, MCL1, FCGR3A, IFITM2, LENG8, CPPED1, GIMAP4, TMEM63A, LILRA6, VNN2, SIGLEC14, SAMHD1, STK38, IQSEC1, GIMAP1, PRMT2IP, MEFV, SIGIRR, NOP53, FCGR3B, CD5, MNDA, IKZF3,
UBA7, MX2, AP5B1, FFAR2, LITAF, GIMAP6, DENND2D, DGKA, MYD88, CIITA, KIAA0040, ABHD17A, VAV1, PBXIP1, FCHO1, SBNO2, DOK2, RNF149, SPOCK2, RELT, FGD2, FCMR, TLR6, DGKZ, ATM

Transcription factor: AKNA (AT-hook transcription factor)
